PMC11001198__F5
Homo sapiens, Harmonizome dataset PFOCR Pathway Figure Associations 2024

Age-related changes after intracerebral hemorrhage: a comparative proteomics analysis of perihematomal tissue (Pathway Figure Optical Character Recognition, )

Study: PMC11001198
Link: https://pfocr.wikipathways.org/figures/PMC11001198__F5.html
Set type: pathway
Association: protein-pathway associations extracted from figures in published literature
Measurement: association by literature curation

Genes (19):
- CD163 (CD163 molecule)
- CP (ceruloplasmin)
- EGF (epidermal growth factor)
- EGFR (epidermal growth factor receptor)
- EPO (erythropoietin)
- ERFE (erythroferrone)
- GDF15 (growth differentiation factor 15)
- HAMP (hepcidin antimicrobial peptide)
- HFE (homeostatic iron regulator)
- HMOX1 (heme oxygenase 1)
- HP (haptoglobin)
- HPX (hemopexin)
- IL6 (interleukin 6)
- MCOLN1 (mucolipin TRP cation channel 1)
- SLC40A1 (solute carrier family 40 member 1)
- SLC48A1 (solute carrier family 48 member 1)
- SMAD4 (SMAD family member 4)
- TF (transferrin)
- TFRC (transferrin receptor)
